# TG(18:1(11Z)/18:4(6Z,9Z,12Z,15Z)/20:5(5Z,8Z,11Z,14Z,17Z))

Organism: Homo sapiens
Source: Harmonizome dataset HMDB Metabolites of Enzymes
Set type: metabolite
Association: protein-metabolite associations by manual literature curation
Measurement: association by literature curation

Genes (34):
APOA1, APOA4, APOA5, APOB, APOC3, APOE, CD36, CEL, CES1, CETP, CPT1A, CPT1B, CPT2, DGAT1, DGAT2, LIPA, LIPC, LIPE, LIPF, LIPG, LPL, MGLL, MOGAT1, MOGAT2, MOGAT3,
MTTP, P4HB, PLB1, PNLIP, PNLIPRP1, PNLIPRP2, PNPLA3, PNPLA4, SLC27A1

Link: http://www.hmdb.ca/metabolites/HMDB49593
